Organism: Homo sapiens
Source: Alliance of Genome Resources disease annotations
Evidence codes: IAGP association of genotype and phenotype

Associated genes (1):
- SNAP25 (synaptosome associated protein 25): implicated, IAGP

Disease: developmental and epileptic encephalopathy 117
A developmental and epileptic encephalopathy that is characterized by global developmental delay, hypotonia, delayed walking or inability to walk, and variably impaired intellectual development with poor or absent speech and that has material basis in heterozygous mutation in the SNAP25 gene on chromosome 20p11.
Identifier: DOID:0110683
Synonyms: CMS18; congenital myasthenic syndrome 18; congenital myasthenic syndrome 18 with intellectual disability and ataxia; DEE117
Parent terms: is a autosomal dominant disease; is a physical disorder; is a developmental and epileptic encephalopathy; is a congenital myasthenic syndrome
